# ZNF782 (zinc finger protein 782)

Organism: Homo sapiens
Source: ChEA3 tissue library, adipose
Content: genes co-expressed with the factor in samples of this tissue

Co-expressed genes (300):
CPLANE1, ALMS1, RP11-9J18.1, ZNF91, SHPRH, TPH2, CCDC169, BDP1, RP11-454F8.2, ADAM32, NOTCH2NLA, CTD-2554C21.2, CEP350, CHD9, RP11-646I6.3, KMT2C, ZNF407, DDHD1, ATAD2B, CSMD3, ERVW-1, FBXO15, AKAP9, RP1-76C18.1, EFCAB5,
TIGD1, ZNF708, BAZ2B, NF1, RP11-386I23.1, CHP2, RP11-536C10.3, ERCC6L2, CCDC30, FCRL5, CCDC171, BRD10, KCNV1, ZNF264, KDM5A, LPP, KIAA0825, ZNF429, PRDM5, HELZ, ZNF141, ZNF814, ZNF471, MCPH1, RP11-749H20.3,
ASH1L, BIRC6, CCDC148, SMG1, CYP46A1, MPV17L, LHFPL5, CFL1P1, USF3, PHF3, VPS13C, ZNF480, GLB1L3, WDFY3, MYCBP2, IGFL4, XRCC2, RP11-453N18.1, ZNF442, ACSM2A, ZNF292, SPATA6L, TSEN2, RAD51B, APLF,
VPS13B, SMAD2, DLEU1, SMG1P3, ALG11, ZNF808, RP11-124L9.2, ZNF81, EFCAB6, TULP4, HERC1, UGT1A1, RP11-15J10.8, MBD5, VPS13D, AP000769.1, AKR1B15, CCSER1, AGO3, SERPINA10, TET1, IQCF3, PGBD2, CCDC90B, EPPIN,
PUS7L, MCM9, TCAF2, MTRFR, TUT4, SYNE2, TMEM236, GADL1, ZNF236, UTRN, NOPCHAP1, ZNF611, DIP2C-AS1, MAK, ZNF493, ANKRD36B, SRD5A1, CFAP69, SLC22A25, RP11-274B21.1, POTEC, ZNF587B, RDH16, BLTP1, ZBTB37,
PLEKHA5, MAGI2, RP11-484L7.2, ZNF208, NRDE2, KMT2A, HTR3B, ABCA6, LDHAL6CP, RLIMP1, SULT1C5P, RP11-203I2.2, MED13, CCDC7, GALR1, PATE4, BMP2KL, ANKRD26, TECRL, NBEAL1, SLFN12L, EYS, C12orf60, POFUT3, GIGYF2,
C6orf163, SPG11, BRWD1, ADGB, HSD17B2, TRAPPC3L, PCM1, REDIC1, RIF1, AC008072.1, ZBED6, ATF7IP, PCDHGB8P, ZNF484, CDK12, KIF1B, FBXL2, DPY19L2P2, NCOR1, CCDC122, CCDC144A, HECTD4, ACSBG1, SCART1, CAPS2,
EFHC1, TEX35, TAS2R30, ASB4, ZNF555, ZNF675, CRYBG3, GPATCH2L, TAS2R18P, INO80C, CNOT4, CCDC144BP, SMG1P1, SMG1P5, CLASP1, SETX, ZNF562, MYLK3, PCDHGA8, B4GALNT2, CTCFL, DDX3P1, NFIA, INSYN2A, SPATA31G1,
TOR1AIP2, DST, CHD6, ZNF347, INO80D, HMBOX1, SZT2, RELL1, RP11-793H13.12, RBM12B, NPAT, KANSL1, KIAA2012, SHOC1, ATP10B, TEX9, C4BPB, HSPD1P11, TSPAN19, INVS, PDE6A, ARGFXP2, HOOK3, YBX1P3, USP34,
LOC100421166, DDX18P1, ARL17B, CDC42BPA, SPDYE16, SPINK9, BPTF, SLC60A2, MDM4, RPS26P21, PSMD10P1, ANKRD17, ZNF670-ZNF695, STK3, NFX1, DMXL1, QSER1, TRPS1, RP11-102M11.1, MLH3, RPS4XP5, ANKRD20A19P, OPRM1, CEACAM8, WHAMMP3,
ZNF233, ZNF714, ENPP6, SCAPER, RP11-1264N5.1, TAS2R13, FAM135B, ACSM2B, MTAP, KIAA0586, GOLGB1, DNAJB7, ESR2, CFAP251, TTN, ZFHX4, HTR1DP1, CBX5, AC004076.7, FBXL20, TMEM14EP, ZNF780B, BTBD18, RALGAPA1, HTRA4,
PCDHGB9P, PRDX3P4, ZC3H6, ZNF552, TTC34, ZNF780A, BOD1L1, BCAS3, TMPPE, CLOCK, RP11-428G5.7, CLASP2, RP11-551L14.4, DIAPH2, ZFYVE26, CLN5, TOGARAM1, CHRM5, DMD, MTPAP, ERVFRD-1, INTU, KYNU, HTN1, POU5F2
